Multiple myeloma pathogenesis
Homo sapiens, miEAA, MNDR precursor

microRNAs (27):
hsa-let-7c hsa-let-7f-1 hsa-let-7g hsa-mir-1-1 hsa-mir-124-1 hsa-mir-126 hsa-mir-130b hsa-mir-133b hsa-mir-142 hsa-mir-148a hsa-mir-16-1 hsa-mir-17 hsa-mir-181c hsa-mir-195 hsa-mir-200c hsa-mir-210 hsa-mir-222 hsa-mir-29a hsa-mir-29b-1 hsa-mir-29c hsa-mir-30b hsa-mir-30c-1 hsa-mir-326 hsa-mir-330 hsa-mir-34c
hsa-mir-9-1 hsa-mir-96
